PD229494
Homo sapiens, Probes & Drugs

Targets (5):
- KDM4E (lysine demethylase 4E): biochemical pActivity 5.25
- CYP2C9 (cytochrome P450 family 2 subfamily C member 9): biochemical pActivity 5.95
- HPGD (15-hydroxyprostaglandin dehydrogenase): biochemical pActivity 4.55
- ALDH1A1 (aldehyde dehydrogenase 1 family member A1): biochemical pActivity 5.05
- CYP2C19 (cytochrome P450 family 2 subfamily C member 19): biochemical pActivity 5.15
